GO term: opsonin binding
Species: Mus musculus
Database: Gene Ontology annotations
Description: Binding to an opsonin, such as a complement component or antibody, deposited on the surface of a bacteria, virus, immune complex, or other particulate material.
Identifier: GO:0001846
Parent terms: is a protein binding
Child terms with annotated genes: complement component C1q complex binding (11); complement component C3b binding (8); complement component C4b binding (2)
Aspect: molecular function
Evidence codes: IDA direct assay; IMP mutant phenotype

Genes annotated directly (3):
- Clec7a (C-type lectin domain family 7, member a): enables, IDA PMID:12163569
- Itgam (integrin alpha M): enables, IDA PMID:12163569; IMP PMID:12163569
- Itgav (integrin alpha V): contributes to, IDA PMID:20826760

Further genes annotated to more specific terms (19):
Cfh, Vsig4, Phb1, Crp, Ptx3, C4a, C4b, Calr, Masp2, Itgb2, C1qbp, Mptx2, Cd93, Cfhr4, Cfhr2, Apcs, Mptx1, Cr1l, Megf10
